# Histidine phosphatase superfamily, clade-1

Organism: Homo sapiens
Source: Harmonizome dataset InterPro Predicted Protein Domain Annotations
Set type: protein domain
Association: protein-protein domain associations by sequence similarity to domain signatures
Measurement: association by computational motif search

Genes (12):
PFKFB2, PGAM5, UBASH3A, PGAM4, TIGAR, BPGM, PGAM2, UBASH3B, PGAM1, PFKFB1, PFKFB3, PFKFB4

Link: https://www.ebi.ac.uk/interpro/entry/IPR013078
